protein kinase A binding (GO:0051018)
Mus musculus, miEAA, GO Annotations indirect mature

microRNAs (82):
mmu-let-7b-5p, mmu-miR-1187, mmu-miR-1192, mmu-miR-1195, mmu-miR-1199-5p, mmu-miR-136-5p, mmu-miR-149-5p, mmu-miR-15a-5p, mmu-miR-17-5p, mmu-miR-181a-5p, mmu-miR-190a-5p, mmu-miR-1912-3p, mmu-miR-19b-3p, mmu-miR-1b-5p, mmu-miR-205-5p, mmu-miR-223-3p, mmu-miR-26a-5p, mmu-miR-290a-5p, mmu-miR-292a-5p, mmu-miR-297a-5p, mmu-miR-297b-3p, mmu-miR-3082-5p, mmu-miR-3089-5p, mmu-miR-3093-3p, mmu-miR-30a-5p,
mmu-miR-30b-5p, mmu-miR-30c-5p, mmu-miR-30d-5p, mmu-miR-30e-5p, mmu-miR-324-3p, mmu-miR-329-3p, mmu-miR-340-5p, mmu-miR-34a-5p, mmu-miR-34b-5p, mmu-miR-362-3p, mmu-miR-362-5p, mmu-miR-377-3p, mmu-miR-384-5p, mmu-miR-448-3p, mmu-miR-450b-5p, mmu-miR-466a-3p, mmu-miR-466a-5p, mmu-miR-466b-3p, mmu-miR-466c-3p, mmu-miR-466d-3p, mmu-miR-466d-5p, mmu-miR-466e-3p, mmu-miR-466e-5p, mmu-miR-466f-3p, mmu-miR-466h-3p,
mmu-miR-466h-5p, mmu-miR-466i-3p, mmu-miR-466i-5p, mmu-miR-466j, mmu-miR-466k, mmu-miR-466l-5p, mmu-miR-466m-3p, mmu-miR-466m-5p, mmu-miR-466n-3p, mmu-miR-466n-5p, mmu-miR-466o-3p, mmu-miR-466p-3p, mmu-miR-466p-5p, mmu-miR-467f, mmu-miR-467g, mmu-miR-495-3p, mmu-miR-5135, mmu-miR-541-5p, mmu-miR-653-5p, mmu-miR-669f-3p, mmu-miR-669i, mmu-miR-669j, mmu-miR-669m-3p, mmu-miR-669m-5p, mmu-miR-692,
mmu-miR-706, mmu-miR-758-3p, mmu-miR-759, mmu-miR-7a-5p, mmu-miR-7b-5p, mmu-miR-876-5p, mmu-miR-9-5p
